Pseudohypoaldosteronism type 2
Homo sapiens, Enrichr library Rare Diseases GeneRIF ARCHS4 Predictions

Set type: genes associated with a disease
Resource: https://www.ncbi.nlm.nih.gov/gene/about-generif

Genes (200):
ABHD2, ACTN4, ADAM15, AGPAT3, AKT1, ANAPC2, ANKRD52, ANXA11, AP3D1, APH1A, ARF3, ARFGEF2, ARHGAP35, ARHGEF11, ARHGEF12, ARHGEF5, ATP1A1, ATP2A2, ATP8B1, ATXN7L3, B3GNT3, BAG6, BAIAP2L1, BCAR1, BCL9L,
BLTP2, CANT1, CAPN1, CAPN2, CAPNS1, CAST, CDC42BPB, CDC42BPG, CDH1, CENPB, CEP170B, CERS2, CGN, CHMP4B, CHPF2, CIC, CLDN7, CLTC, CLUH, CMTM4, CNNM4, CNOT12, CPT1A, CTNNA1, CTNND1,
CUEDC1, CYB561, DLST, DNAJC5, DNM2, DVL3, EHBP1L1, EHF, EIF4G1, ELF3, ELMO3, EPS8L2, ERF, ERGIC1, ESRP2, ESRRA, ESYT2, FAM120A, FBRS, FLII, FLNB, GAK, GANAB, GBF1, GIPC1,
GNA11, GNB2, GPR107, GRINA, HDGF, HDLBP, HUWE1, IGF2R, IL13RA1, INF2, INPPL1, INTS1, ISY1-RAB43, ITPR3, JUP, KDM2A, KDM5C, KHNYN, KIF1C, KLF5, LAMP1, LASP1, LMNA, LRP10, LRP5,
LRRC59, LSR, MAFK, MAPKAPK2, MARK2, MGAT4B, MINK1, MLEC, MOGS, MPRIP, MST1R, MVP, MYH14, MYH9, MYO1C, MYO1D, MYO5B, MYOF, NACC1, NCOR2, NDST1, NFE2L1, NHSL3, NIBAN2, NOP9,
NPLOC4, NUCB1, NUMA1, OGDH, OSBP, P4HB, PACSIN2, PCNX3, PDXK, PHRF1, PICALM, PIEZO1, PKP3, PLCB3, PLXNB2, PNPLA6, PRRC2A, PRSS8, PTPA, PXN, RAB11FIP5, RAB1B, RAB25, RAB5B, RAD23B,
RAI1, RPS6KA4, RRBP1, RUSF1, RXRA, SACK1H, SCAF1, SCRIB, SDF4, SEC16A, SEC61A1, SEPTIN9, SH3BP5L, SH3GLB2, SLC38A10, SLC39A7, SLC4A2, SLC9A1, SLC9A2, SMARCD2, SMG5, SNX33, SP1, SPINT1, SRRM2,
SSH3, ST14, SUPT6H, TAOK2, TBC1D9B, TGOLN2, TJP3, TLN1, TM9SF3, TMBIM1, TMEM127, TMEM54, TMEM63B, TNRC18, TPCN1, TRAF7, TRAPPC10, TRIP12, UPF1, WDTC1, ZC3H7B, ZDHHC5, ZDHHC7, ZER1, ZSWIM8
